Transcription factor: ZNF695 (zinc finger protein 695)
Organism: Homo sapiens
Source: ChEA3 tissue library, lung
Content: genes co-expressed with the factor in samples of this tissue

Co-expressed genes (300):
CCDC150, CMSS1, XRCC2, FIRRM, DDX18, COA7, FAM111B, ESCO2, FAM151B, SERTAD4BP, MRPL3, RP11-74M13.4, LINC00680, CHMP1B2P, ZNF571, CYP2E1, UGT8, SEH1L, OR11A1, REDIC1, RPL3L, SPC25, UGGT2, GTPBP10, ELOC,
AC004076.7, CENPL, PATE4, CCDC138, FOXD4L5, GSTCD, C13orf42, SPATA33, LRP1B, PSMG4, RP11-504P24.3, ACTR3B, DDX52, ZNF480, EXOSC2, DYNAP, RP5-1063M23.3, ZNF726, TBC1D29P, WDR12, RPS6KL1, SKA1, KATNAL2, IGFL4, FAM161A,
ORC6, GINS3, RP11-402K9.1, SYCP1, TUNAR, RBM28, BRCA2, DNAH14, FERRY3, LRTM3, DPY19L2P1, PRAMEF19, RP11-241F15.3, ZNF773, FAM120C, SIAH3, SCN10A, CHEK2, CCDC148, EIF4E, MTBP, METTL8, ZNF519, CCDC83, UFD1,
TBC1D32, WFDC11, GUSBP1, HHLA1, POLR2D, SRD5A1, PAAF1, RP11-484L7.2, RP11-290L7.5, ABHD12B, HELLS, RP11-526A4.1, SYT16, STRC, ANKLE1, RP11-308D16.2, AP002962.1, TPM3P9, SLC22A25, SUV39H2, EPS15P1, RP11-9J18.1, L2HGDH, FAM135B, STIL,
SULT1C5P, TECRL, MEIOC, AFG1L, OTOG, DNAJC2, ACSM2A, MTCO1P1, PPAT, FAM27E3, CEP43, ANKRD30BP2, SLC22A2, CRYBB2P1, RP11-203I2.2, GLIPR1L2, CDC27P1, TCP10L3, NWD2, POU6F2, TRMU, TEX15, NDUFA9, MED9, ZNF667,
ANKRD20A3P, C12orf60, NXNL2, MPPED2, KNL1, PACRGL, PGBD2, GSG1, SPC24, CEP152, FGGY, UTS2B, USH2A, CALB1, RIBC2, DELEC1, ZYG11A, CCDC169, CDC27, C18orf54, EPPIN, AC004813.1, CTD-2206N4.4, ZNF670-ZNF695, SLC2A11,
POLQ, DDX10, RGMA, DNAH8, DMBT1L1, XKR9, FANCB, GABRR3, ZC3H14, FBXO24, NUP43, AC008072.1, RFC4, GRM4, ETFB, UMPS, LTO1, OR4A14P, MPLKIP, NME7, ATP5F1AP10, PANK1, HERC2P4, DUX4L26, BRIP1,
CMC2, RGSL1, RPL39L, GTPBP3, CPN2, RAB6C-AS1, RP3-454G6.2, DNTTIP2, ANKRD20A8P, MAD2L1, CFAP92, SLCO1A2, SFXN5, ADAMTS16, CDC6, ZIC4, ZNF93, ATCAY, CABP1, SHC4, TRUB2, TIMM8A, GADL1, ZAN, CLEC18A,
AC008565.1, HAUS8, E2F8, HDAC9, DBF4B, ZNF813, RP11-574M7.1, CKAP2L, CHP2, NDC80, DPY19L2P2, GYG2P1, EYS, HRG, MCM10, FOXL2NB, ANKRD20A19P, INO80C, C17orf75, CXADRP3, SLC35D4, CDH8, PSMC3IP, TBC1D31, LCN15,
GALR1, SLC22A8, SMYD4, ZKSCAN3, SURF6, LRRTM4, SCN4A, MTRFR, CEP97, OPRM1, DUX4L19, GABRG3, CT476828.21, CT476828.5, RP1L1, HTRA4, PDE6A, MTARC1, SSBP1, ASB4, SCRN3, RP11-749H20.3, CECR7, RP1-76C18.1, RP11-629F19.1,
DNMT1, BUB1, PDZD9, CHRM5, DMC1, ALG11, CENPK, HTN3, ZFP64, DCHS2, ANKRD18DP, SKINT1L, USP37, LDHAL6CP, RP11-47I22.4, DPH6, AFG2A, NQO2, PTCD2, SLC30A8, DHODH, AXDND1, FAR2P1, GRIN2B, LINC02898,
SLC6A11, EFCAB3, METTL2B, CDC27P3, GMNN, C9orf85, CDCA3, PUS7L, TEX9, OPRD1, TMC2, STK3, TBC1D3P5, RDH16, RP11-646I6.3, HTN1, EBNA1BP2, CHRNA7, CYP46A1, ARHGAP11B, TAMM41, AC027612.6, POTEC, AC009299.4, OR7E94P
